# EW-8

Organism: Homo sapiens
Source: Enrichr library DepMap WG CRISPR Screens Broad CellLines 2019
Set type: genes whose CRISPR knockout reduces the fitness of a cancer cell line
Resource: https://depmap.org/

Genes (399):
AARSD1, ABT1, ACLY, ACOT12, ACSL3, ADAT3, ADCY3, ADNP, AHCYL1, AIFM3, ALG12, ANKRD11, ANKRD52, APLP1, ARF3, ARPP19, ASH2L, ASIC1, ASPHD2, ATF7IP, ATP1A3, ATP5F1A, BCL11B, BLTP2, BOLA2,
BORCS8, BRPF1, C16orf86, CA5A, CABP4, CAND1, CAPNS1, CARM1, CARS2, CATSPERG, CCDC184, CCDC78, CCNC, CCNE1, CCP110, CD2BP2, CD82, CDH11, CDK4, CEP152, CEP55, CEP97, CFAP410, CHD1, CHP1,
CHST8, CILP2, CIP2A, CIT, CLK2, CLPB, CMIP, CNPY2, COA6, COQ5, COQ6, COQ7, COX18, COX19, COX4I1, COX6B1, CRX, CSH2, CTU1, CUL7, CWC25, CYB5B, DARS2, DAXX, DDI2,
DDN, DDX19B, DDX28, DDX39B, DIPK1A, DLL3, DLX5, DMRTC2, DNAAF5, DNAJA1, DNAJC19, DPH2, DPPA5, DROSHA, DTD2, DUOXA2, DUSP12, EGLN2, EID2B, EIF3J, ELOF1, ELP4, EMC2, EP300, EPC2,
EPS8L3, ERCC1, ETV2, ETV6, FAAP24, FANCF, FANCM, FBN3, FCGR1BP, FDX1, FGFR1OP2, FIMP1, FLI1, FLII, FSAF1, FXYD1, FZR1, GABPB1, GASK1B, GATC, GCSH, GLRX3, GMFG, GNAQ, GOLGA4,
GOT2, GPI, GTPBP10, H2AC11, H2BC10, H2BC15, H2BC18, H2BC3, H2BC5, H3C1, H3C11, HNF1A, HNRNPA2B1, HNRNPH3, HOXC4, HSD11B2, HSPA8, IBA57, IGF1R, IGFLR1, IGSF3, ILK, INHBE, IPO5, IRS2,
IRX3, ISYNA1, JAK3, JMY, KCNK4, KCNK6, KDSR, KIF22, KIF2C, KLC3, KLF16, KLF7, KRAS, KRT17, KRTAP10-1, KRTAP4-7, KRTDAP, KXD1, LARP4, LCMT1, LENG1, LGALS13, LGALS4, LIG1, LIG3,
LIN37, LIPM, LMNA, LOXL3, LRFN1, LRP4, LSM10, LUC7L2, MAG, MAP4K1, MAPKAP1, MARCHF9, MAT1A, MATK, MBD3L2, MCEE, MCM10, MCRS1, MDC1, MDK, MECR, METTL15, MOK, MPV17, MRPL22,
MRPL23, MRPL44, MRPL46, MRPL47, MRPL58, MRPS2, MRPS28, MSRB1, MT2A, MTCH2, MTERF3, MTERF4, MTG1, MTO1, MTRNR2L1, MYG1, NAGLU, NARS2, NBPF15, NDUFA10, NDUFAF1, NDUFAF7, NDUFB2, NDUFC2, NDUFS3,
NDUFS8, NDUFV2, NEK4, NEUROG3, NFATC2IP, NGLY1, NGRN, NIPBL, NOA1, NPIPB5, NPIPB6, NR0B2, NRBF2, NSD1, NSUN4, NUDCD2, NWD1, NXT1, OAS3, ODAD1, OPA1, OR4N2, OR6C6, OR7G3, OR9G1,
OSM, OST4, OVGP1, OXA1L, P2RX3, PABIR1, PALB2, PARN, PCED1B, PCSK9, PDCD6IP, PEPD, PEX11B, PGLS, PGPEP1, PI4KB, PIK3CA, PITRM1, PKHD1, PLAAT5, PLEKHF1, POLE3, POLG, POLQ, POLR1G,
PPP1CC, PRAMEF17, PRAMEF5, PRODH2, PRP4K, PRPF39, PSAT1, PSME2, PTCD1, PTMA, PTP4A2, PUM1, RAB11A, RAD1, RAD54L2, RAP1A, RCOR2, REX1BD, RITA1, RNASE13, RNASEH2A, RNASEH2B, RNF181, RPE65, RPL13A,
RPUSD3, RPUSD4, RRAD, RYR1, SCARF2, SCO1, SCTR, SEPHS1, SH2B1, SHMT2, SIRT2, SLC22A13, SLC25A28, SLC26A10P, SLC33A1, SLC35E2A, SLC3A2, SLC4A5, SLC68A1, SLC7A10, SMARCA4, SNRPA, SNRPB2, SOWAHC, SOX2,
SP1, SP2, SRD5A3, SREK1, SSB, STAG1, STAMBP, SWSAP1, SYPL2, TAF12, TAF3, TAF6L, TASOR, TBL1XR1, TFB1M, TIMMDC1, TLCD3B, TMEM147, TMEM167A, TMEM240, TMEM41B, TMEM50A, TMT1B, TNFRSF12A, TNFRSF8,
TOMM70, TP53TG3C, TPH2, TREML2, TRIM8, TRIT1, TRMT10C, TRMT6, TRMT61A, TRNAU1AP, TSLIG3C, TUBD1, TXN2, TYMS, U2AF1L4, UCHL5, UFSP2, UQCC1, USE1, UXS1, VENTX, VPS37C, VPS72, WARS2, WBP4,
WDR6, WDR83, WDR83OS, WDR88, WDTC1, XPOT, XYLT2, YJEFN3, YME1L1, YTHDF2, ZBTB12, ZBTB39, ZBTB7A, ZC3H13, ZNF133, ZNF143, ZNF536, ZNF569, ZNF593, ZNF599, ZNF629, ZNF792, ZNF793, ZNF85
